# prostatitis

Organism: Xenopus laevis
Source: Alliance of Genome Resources disease annotations
Evidence codes: IEA electronic annotation

Infiltration of inflammatory cells into the parenchyma of PROSTATE. The subtypes are classified by their varied laboratory analysis, clinical presentation and response to treatment.

Associated genes (3):
- bambi.L (BMP and activin membrane-bound inhibitor L homeolog): marker via orthology, IEA based on BAMBI (Hsa)
- bambi.S (BMP and activin membrane-bound inhibitor S homeolog): marker via orthology, IEA based on BAMBI (Hsa)
- cyp19a1.L (cytochrome P450 family 19 subfamily A member 1 L homeolog): implicated via orthology, IEA based on CYP19A1 (Hsa)

Identifier: DOID:14654
Synonyms: acute bacterial prostatitis; Asymptomatic Inflammatory Prostatitis; Chronic Bacterial Prostatitis; chronic prostatitis with chronic pelvic pain syndrome
Parent terms: is a prostate disease
